lamin filament
Danio rerio, Gene Ontology annotations

Any of a group of intermediate-filament proteins that form the fibrous matrix on the inner surface of the nuclear envelope. They are classified as lamins A, B and C.

Identifier: GO:0005638
Synonyms: type V intermediate filament
Parent terms: is a intermediate filament; part of nuclear lamina
Aspect: cellular component
Evidence codes: IBA biological aspect of ancestor

Genes annotated directly (1):
- narf (nuclear prelamin A recognition factor): is active in, IBA
